Organism: Caenorhabditis elegans
Source: WormBase phenotype annotations

Genes whose perturbation gives this phenotype (3):
- 21ur-14273 (ncRNA): (allele) WBPaper00004723
- nhr-8 (Nuclear hormone receptor family member nhr-8): (allele) WBPaper00004723
- pgp-3 (Multidrug resistance protein pgp-3): (allele) WBPaper00004723

Phenotype: chloroquine hypersensitive
Animals respond to chloroquine at a lower concentration or a shorter exposure compared to control animals.
Identifier: WBPhenotype:0000488
Parent terms: is a drug hypersensitive; is a chemical hypersensitive
